Disease: rhabdoid cancer
Species: Danio rerio
Database: Alliance of Genome Resources disease annotations
Description: A childhood kidney neoplasm that is located in the kidney, liver, muscle, heart, lung, soft tissues, skin and central nervous system.
Identifier: DOID:3672
Synonyms: malignant rhabdoid tumour; rhabdoid sarcoma; rhabdoid tumor; rhabdoid tumors
Parent terms: is a childhood kidney cancer; is a Complex and Mixed Neoplasms
Child terms with annotated genes: atypical teratoid rhabdoid tumor (3)
Evidence codes: IEA electronic annotation

Associated genes (4):
- myca (MYC proto-oncogene, bHLH transcription factor a): marker via orthology, IEA based on MYC (Hsa)
- mycb (MYC proto-oncogene, bHLH transcription factor b): marker via orthology, IEA based on MYC (Hsa)
- smarcb1a (SWI/SNF related BAF chromatin remodeling complex subunit B1a): implicated via orthology, IEA based on SMARCB1 (Hsa), Snr1 (Dme) | marker via orthology, IEA based on SMARCB1 (Hsa)
- smarcb1b (SWI/SNF related BAF chromatin remodeling complex subunit B1b): implicated via orthology, IEA based on SMARCB1 (Hsa)

Further genes annotated to more specific terms (1):
gpc3
